GO term: glycophagy
Species: Rattus norvegicus
Database: Gene Ontology annotations
Description: The selective degradation of glycogen by macroautophagy.
Identifier: GO:0061723
Parent terms: is a glycogen catabolic process; is a macroautophagy
Aspect: biological process
Evidence codes: IBA biological aspect of ancestor; IEA electronic annotation; ISO sequence orthology; ISS sequence or structural similarity

Genes annotated directly (3):
- Gaa (alpha glucosidase): acts upstream of or within, ISO | involved in, ISO
- Gabarapl1 (GABA type A receptor associated protein like 1): acts upstream of or within, ISO | involved in, ISO
- Stbd1 (starch binding domain 1): involved in, ISS; IBA; IEA; ISO

Genes annotated directly: involved in, IBA (8):
Wipi1 Rb1cc1 Atg3 Atg2b Atg12 Wipi2 Atg2a Wdr45
